Organism: Mus musculus
Source: CellMarker 2.0
Tissue: Gut
Condition: normal

Marker genes (1):
- Lgr5 (leucine rich repeat containing G protein coupled receptor 5): experiment (PMID 32180555)

Cell type: Intestinal stem cell, Gut
Cell Ontology: CL:0000034
Papers: ISX-29 manipulates endocrine progenitor fate revealing conserved intestinal lineages in mouse and human organoids. Molecular metabolism 2020 (PMID 32180555)
